Set: HERC2
Species: Homo sapiens
Database: Enrichr library BioPlex 2017
Set type: proteins that physically interact with the named protein or belong to its complex
Resource: http://bioplex.hms.harvard.edu/

Genes (29):
APBA2 APBB1 ARID3A BIRC6 CCDC136 CCDC88A DBNL DNAJA1 DNAJB5 DRC2 FARP2 FBXL5 HOOK1 HSDL2 KNOP1 LGALS3BP MAP7D2 MAPK6 NCOA4 PRIMPOL RABEP1 RNF115 RNF166 SOST SPZ1
TSLIG3A USP16 ZNF286A ZNRD2
